# extracellular matrix constituent conferring elasticity

Organism: Homo sapiens
Source: Gene Ontology annotations
Aspect: molecular function
Evidence codes: IC inferred by curator; IEA electronic annotation; ISS sequence or structural similarity; NAS non-traceable author statement; RCA reviewed computational analysis

A component of the extracellular matrix that enables the matrix to recoil after transient stretching.

Genes annotated directly (9):
- EMILIN3 (elastin microfibril interfacer 3): enables, ISS (occurs in heart left ventricle); RCA (occurs in colon) PMID:25037231; RCA (occurs in liver) PMID:25037231
- EMILIN1 (elastin microfibril interfacer 1): enables, IEA; RCA (occurs in ascending aorta) PMID:20551380; RCA (occurs in vein endothelial cell) PMID:23979707; RCA (occurs in colon) PMID:25037231; 3 more
- EMILIN2 (elastin microfibril interfacer 2): enables, NAS PMID:11278945; RCA (occurs in colon) PMID:25037231; RCA (occurs in liver) PMID:25037231; RCA (occurs in fibroblast of dermis) PMID:28327460; 1 more
- FBLN2 (fibulin 2): enables, ISS (occurs in heart left ventricle); RCA (occurs in atrium auricular region; occurs in myocardium of atrium) PMID:27559042; RCA (occurs in mesenchymal stem cell of the bone marrow; occurs in mesenchymal stem cell of adipose tissue; occurs in fibroblast of dermis) PMID:28327460
- FBN1 (fibrillin 1): enables, IC PMID:8120105; IEA
- FBLN5 (fibulin 5): enables, RCA (occurs in ascending aorta) PMID:20551380; RCA (occurs in colon) PMID:25037231; RCA (occurs in liver) PMID:25037231; RCA (occurs in omentum; occurs in mammary gland) PMID:28675934
- ELN (elastin): enables, IEA; RCA (occurs in atrium auricular region; occurs in myocardium of atrium) PMID:27559042; RCA (occurs in mesenchymal stem cell of adipose tissue) PMID:28327460; RCA (occurs in omentum) PMID:28675934
- FBN2 (fibrillin 2): enables, IC PMID:8120105; IEA
- LAMC1 (laminin subunit gamma 1): enables, RCA (occurs in liver) PMID:25037231

Identifier: GO:0030023
Parent terms: is a extracellular matrix structural constituent; is a structural molecule activity conferring elasticity
